Organism: Mus musculus
Source: TransmiR v3, ChIP-seq

Level 1: binding at a predicted promoter (93):
- mmu-mir-101a
- mmu-mir-106b
- mmu-mir-12180
- mmu-mir-12185
- mmu-mir-12191
- mmu-mir-12192
- mmu-mir-12197
- mmu-mir-12199
- mmu-mir-12201
- mmu-mir-12202
- mmu-mir-12206
- mmu-mir-130c
- mmu-mir-145b
- mmu-mir-17
- mmu-mir-185
- mmu-mir-18a
- mmu-mir-1941
- mmu-mir-1942
- mmu-mir-1945
- mmu-mir-1956
- mmu-mir-1970c
- mmu-mir-19a
- mmu-mir-19b-1
- mmu-mir-20a
- mmu-mir-25
- mmu-mir-29b-2
- mmu-mir-29c
- mmu-mir-3062
- mmu-mir-3068
- mmu-mir-3089
- mmu-mir-3091
- mmu-mir-30b
- mmu-mir-30c-1
- mmu-mir-30d
- mmu-mir-30e
- mmu-mir-326
- mmu-mir-3470a
- mmu-mir-350
- mmu-mir-378c
- mmu-mir-450a-1
- mmu-mir-450a-2
- mmu-mir-450b
- mmu-mir-484
- mmu-mir-5119
- mmu-mir-5124a
- mmu-mir-542
- mmu-mir-5615-1
- mmu-mir-5627
- mmu-mir-6340
- mmu-mir-6345
- mmu-mir-6357
- mmu-mir-6374
- mmu-mir-6377
- mmu-mir-6394
- mmu-mir-6398
- mmu-mir-6403
- mmu-mir-6407
- mmu-mir-6546
- mmu-mir-681
- mmu-mir-688
- mmu-mir-6899
- mmu-mir-6902
- mmu-mir-6910
- mmu-mir-6913
- mmu-mir-6933
- mmu-mir-6958
- mmu-mir-6962
- mmu-mir-6981
- mmu-mir-6992
- mmu-mir-6997
- mmu-mir-6999
- mmu-mir-7006
- mmu-mir-7012
- mmu-mir-7019
- mmu-mir-7027
- mmu-mir-7044
- mmu-mir-7054
- mmu-mir-7060
- mmu-mir-7061
- mmu-mir-708
- mmu-mir-7080
- mmu-mir-7216
- mmu-mir-744
- mmu-mir-7655
- mmu-mir-7658
- mmu-mir-7671
- mmu-mir-7677
- mmu-mir-7685
- mmu-mir-8091
- mmu-mir-8114
- mmu-mir-92a-1
- mmu-mir-93
- mmu-mir-9768

Level 2: binding at a promoter supported by high-throughput data (138):
mmu-let-7a-1, mmu-let-7d, mmu-let-7e, mmu-let-7f-1, mmu-let-7g, mmu-mir-103-2, mmu-mir-1192, mmu-mir-1249, mmu-mir-125a, mmu-mir-126a, mmu-mir-1291, mmu-mir-130a, mmu-mir-148b, mmu-mir-150, mmu-mir-1668, mmu-mir-1839, mmu-mir-1843b, mmu-mir-1893, mmu-mir-1894, mmu-mir-1898, mmu-mir-1929, mmu-mir-1938, mmu-mir-193a, mmu-mir-1955, mmu-mir-1957a,
mmu-mir-1960, mmu-mir-1982, mmu-mir-1b, mmu-mir-200a, mmu-mir-200b, mmu-mir-207, mmu-mir-218-1, mmu-mir-219b, mmu-mir-22, mmu-mir-26a-2, mmu-mir-26b, mmu-mir-301a, mmu-mir-3058, mmu-mir-3060, mmu-mir-3061, mmu-mir-3064, mmu-mir-3066, mmu-mir-3076, mmu-mir-3084-2, mmu-mir-30a, mmu-mir-30c-2, mmu-mir-3102, mmu-mir-32, mmu-mir-320, mmu-mir-33,
mmu-mir-339, mmu-mir-344-1, mmu-mir-344-2, mmu-mir-344b, mmu-mir-344c, mmu-mir-344d-1, mmu-mir-344d-2, mmu-mir-344d-3, mmu-mir-344e, mmu-mir-344g, mmu-mir-344h-1, mmu-mir-344h-2, mmu-mir-3473e, mmu-mir-3535, mmu-mir-423, mmu-mir-429, mmu-mir-466q, mmu-mir-491, mmu-mir-5106, mmu-mir-5114, mmu-mir-5121, mmu-mir-5122, mmu-mir-5125, mmu-mir-5133, mmu-mir-546,
mmu-mir-5618, mmu-mir-5621, mmu-mir-5623, mmu-mir-568, mmu-mir-5710, mmu-mir-6400, mmu-mir-6418, mmu-mir-6516, mmu-mir-664, mmu-mir-6898, mmu-mir-6901, mmu-mir-6916, mmu-mir-6928, mmu-mir-6942, mmu-mir-6943, mmu-mir-6945, mmu-mir-6948, mmu-mir-6951, mmu-mir-6956, mmu-mir-6959, mmu-mir-6964, mmu-mir-6966, mmu-mir-6980, mmu-mir-6988, mmu-mir-6998,
mmu-mir-7002, mmu-mir-7008, mmu-mir-7009, mmu-mir-701, mmu-mir-7015, mmu-mir-7017, mmu-mir-702, mmu-mir-7030, mmu-mir-7036b, mmu-mir-7046, mmu-mir-7051, mmu-mir-7063, mmu-mir-7065, mmu-mir-7067, mmu-mir-7069, mmu-mir-7074, mmu-mir-7075, mmu-mir-7087, mmu-mir-7090, mmu-mir-7116, mmu-mir-7213, mmu-mir-7226, mmu-mir-7235, mmu-mir-761, mmu-mir-7647,
mmu-mir-7652, mmu-mir-7654, mmu-mir-7657, mmu-mir-7661, mmu-mir-7663, mmu-mir-7670, mmu-mir-7672, mmu-mir-7675, mmu-mir-7682, mmu-mir-7a-1, mmu-mir-8097, mmu-mir-8112, mmu-mir-99b

Transcription factor: Foxf1 (forkhead box F1)
